Gene set: PMC7523182-Table 2.XLSX-Glucose Metabolism pathways-PRKCI PRKCI
Species: Homo sapiens
Database: Enrichr library Rummagene kinases
Study: PMC7523182
Set type: gene sets mined from supplementary tables of open-access papers
Resource: https://rummagene.com/

Genes (11):
G6PD, GCK, IGFBP3, IMPACT, LEP, LRP5, NEU1, OSTN, PIK3R1, SIRT1, STX4
